# Pneumothorax

Organism: Homo sapiens
Source: Enrichr library DisGeNET
Set type: genes associated with a disease
Resource: https://www.disgenet.org

Genes (14):
- ALK (ALK receptor tyrosine kinase)
- BHD
- CD40LG (CD40 ligand)
- CHST14 (carbohydrate sulfotransferase 14)
- COL3A1 (collagen type III alpha 1 chain)
- COL5A1 (collagen type V alpha 1 chain)
- ELN (elastin)
- FBN1 (fibrillin 1)
- FEV (FEV transcription factor, ETS family member)
- FLCN (folliculin)
- HRAS (HRas proto-oncogene, GTPase)
- MMP1 (matrix metallopeptidase 1)
- TSC1 (TSC complex subunit 1)
- TSC2 (TSC complex subunit 2)
